Gene set: Collagen triple helix repeat
Species: Homo sapiens
Database: Harmonizome dataset InterPro Predicted Protein Domain Annotations
Link: https://www.ebi.ac.uk/interpro/entry/IPR008160
Set type: protein domain
Association: protein-protein domain associations by sequence similarity to domain signatures
Measurement: association by computational motif search

Genes (83):
ADIPOQ, C1QA, C1QB, C1QC, C1QL1, C1QL2, C1QL3, C1QTNF1, C1QTNF2, C1QTNF3, C1QTNF5, C1QTNF6, C1QTNF7, C1QTNF8, C1QTNF9, C1QTNF9B, CCBE1, COL10A1, COL11A1, COL11A2, COL12A1, COL13A1, COL14A1, COL15A1, COL16A1,
COL17A1, COL18A1, COL19A1, COL1A1, COL1A2, COL20A1, COL21A1, COL22A1, COL23A1, COL24A1, COL25A1, COL26A1, COL27A1, COL28A1, COL2A1, COL3A1, COL4A1, COL4A2, COL4A3, COL4A4, COL4A5, COL4A6, COL5A1, COL5A2, COL5A3,
COL6A1, COL6A2, COL6A3, COL6A5, COL6A6, COL7A1, COL8A1, COL8A2, COL9A1, COL9A2, COL9A3, COLEC10, COLEC11, COLEC12, COLQ, CTHRC1, EDA, EMID1, EMILIN1, FCN1, FCN2, FCN3, GLDN, MARCO, MBL2,
MSR1, OTOL1, SCARA3, SCARA5, SFTPA1, SFTPA2, SFTPD, WDR33
